GO term: protein targeting to membrane
Species: Canis lupus familiaris
Database: Gene Ontology annotations
Description: The process of directing proteins towards a membrane, usually using signals contained within the protein.
Identifier: GO:0006612
Synonyms: protein membrane targeting; protein-membrane targeting
Parent terms: is a protein targeting; is a establishment of protein localization to membrane
Child terms with annotated genes: cotranslational protein targeting to membrane (44); post-translational protein targeting to endoplasmic reticulum membrane (15)
Aspect: biological process
Evidence codes: IBA biological aspect of ancestor; IEA electronic annotation

Genes annotated directly: involved in, IBA (13):
A0A8I3N6T2, A0A8I3P8V9, A0A8I3PRP2, A0A8I3RV54, CHML, NACA, NACAD, RABGGTB, ZDHHC2, ZDHHC20, ZDHHC3, ZDHHC6, ZDHHC7

Genes annotated directly: involved in, IEA (8):
ZDHHC18, EXOC4, RAB3IP, MICALL1, ZDHHC21, ZDHHC1, AQP11, YIF1B

Genes annotated directly: involved in, IBA; IEA (18):
- VPS37C (VPS37C subunit of ESCRT-I)
- ZDHHC9 (zinc finger DHHC-type palmitoyltransferase 9)
- ZDHHC23 (zinc finger DHHC-type palmitoyltransferase 23)
- RTP4 (receptor transporter protein 4)
- GOLGA7 (golgin A7)
- RTP5 (receptor transporter protein 5 (putative))
- ZDHHC14 (zinc finger DHHC-type palmitoyltransferase 14)
- ZDHHC12 (zinc finger DHHC-type palmitoyltransferase 12)
- RTP1 (receptor transporter protein 1)
- ZDHHC4 (zinc finger DHHC-type palmitoyltransferase 4)
- ZDHHC19 (zinc finger DHHC-type palmitoyltransferase 19)
- ZDHHC24 (zinc finger DHHC-type containing 24)
- VPS37B (VPS37B subunit of ESCRT-I)
- VPS37A (VPS37A subunit of ESCRT-I)
- RTP3 (receptor transporter protein 3)
- VPS37D (VPS37D subunit of ESCRT-I)
- ANKRD13C (ankyrin repeat domain 13C)
- GOLGA7B (golgin A7 family member B)

Further genes annotated to more specific terms (55):
A0A8I3NW09, A0A8I3NZ58, A0A8I3PB37, A0A8I3PEA7, A0A8I3Q8C5, A0A8I3QGS6, A0A8I3RQW3, ARL6IP1, BAG6, Canis lupus familiaris (dog) Metazoan signal recognition particle RNA (ENSCAFG00000041229.2, ENSCAFG00040022706.1, ENSCAFG00845019535.1), Canis lupus familiaris (dog) Metazoan signal recognition particle RNA (ENSCAFG00000041444.2, ENSCAFG00030013957.1, ENSCAFG00040017535.1, ENSCAFG00845028701.1), Canis lupus familiaris (dog) Metazoan signal recognition particle RNA (ENSCAFG00000042153.2, ENSCAFG00845027846.1), Canis lupus familiaris (dog) Metazoan signal recognition particle RNA (ENSCAFG00000042196.2, ENSCAFG00030020076.1, ENSCAFG00040019631.1, ENSCAFG00845026798.1), Canis lupus familiaris (dog) Metazoan signal recognition particle RNA (ENSCAFG00000042237.2, ENSCAFG00040017067.1, ENSCAFG00845006614.1), Canis lupus familiaris (dog) Metazoan signal recognition particle RNA (ENSCAFG00000042252.2, ENSCAFG00030010340.1, ENSCAFG00040007228.1, ENSCAFG00845023427.1), Canis lupus familiaris (dog) Metazoan signal recognition particle RNA (ENSCAFG00000042373.2, ENSCAFG00030001011.1, ENSCAFG00845017372.1), Canis lupus familiaris (dog) Metazoan signal recognition particle RNA (ENSCAFG00000042820.2, ENSCAFG00030012587.1, ENSCAFG00040019941.1, ENSCAFG00845030461.1), Canis lupus familiaris (dog) Metazoan signal recognition particle RNA (ENSCAFG00000042920.2, ENSCAFG00030013681.1, ENSCAFG00040013118.1, ENSCAFG00845027805.1), Canis lupus familiaris (dog) Metazoan signal recognition particle RNA (ENSCAFG00000045185.2, ENSCAFG00845007298.1), Canis lupus familiaris (dog) Metazoan signal recognition particle RNA (ENSCAFG00000045780.2, ENSCAFG00040011603.1, ENSCAFG00845017566.1), Canis lupus familiaris (dog) Metazoan signal recognition particle RNA (ENSCAFG00000047230.2, ENSCAFG00030014736.1, ENSCAFG00040017318.1, ENSCAFG00845017955.1), Canis lupus familiaris (dog) Metazoan signal recognition particle RNA (ENSCAFG00000048994.2, ENSCAFG00030002007.1, ENSCAFG00040003592.1, ENSCAFG00845004844.1), Canis lupus familiaris (dog) Metazoan signal recognition particle RNA (ENSCAFG00000049202.2, ENSCAFG00030012750.1, ENSCAFG00040023163.1, ENSCAFG00845030746.1), Canis lupus familiaris (dog) Metazoan signal recognition particle RNA (ENSCAFG00000049651.2, ENSCAFG00030000723.1, ENSCAFG00040007484.1, ENSCAFG00845000305.1), Canis lupus familiaris (dog) Metazoan signal recognition particle RNA (ENSCAFG00000055364.1, ENSCAFG00030000284.1, ENSCAFG00040002834.1, ENSCAFG00845002520.1),
Canis lupus familiaris (dog) Metazoan signal recognition particle RNA (ENSCAFG00030016144.1, ENSCAFG00845027950.1), Canis lupus familiaris (dog) Metazoan signal recognition particle RNA (ENSCAFG00040017988.1, ENSCAFG00845027990.1), Canis lupus familiaris (dog) Metazoan signal recognition particle RNA (ENSCAFG00040018826.1, ENSCAFG00845029416.1), CHMP4A, GET4, HSPA5, LOC102151683, LOC102155595, LOC119881676, RN7SL1, SEC61A1, SEC61A2, SEC61B, SEC61G, SEC62, SEC63, SGTA, SGTB, SRP14, SRP19, SRP54, SRP68, SRP72, SRP9, SRPRA,
SSR3, TRAM1, TRAM1L1, TRAM2, UBL4A
